NEK6
Homo sapiens, Harmonizome dataset Pathway Commons Protein-Protein Interactions

NIMA-related kinase 6. The protein encoded by this gene is a kinase required for progression through the metaphase portion of mitosis. Inhibition of the encoded protein can lead to apoptosis. This protein also can enhance tumorigenesis by suppressing tumor cell senescence. Several transcript variants encoding a few different isoforms have been found for this gene. [provided by RefSeq, Oct 2011] (NCBI Entrez Gene Database, 10783)

Link: http://www.ncbi.nlm.nih.gov/gene/10783
Set type: interacting protein
Association: protein-protein associations from low-throughput or high-throughput protein-protein interaction data
Measurement: association by data aggregation

Genes (555):
AAAS ABI1 ABR ACAP2 ACSF2 ADRM1 AGK AHSA1 ANAPC7 ANKFY1 ANKRA2 ANXA6 ANXA9 AP1S1 AP2A1 AP2A2 AP2B1 AP2M1 AP3B1 AP3D1 AP3M1 AP3S1 APPL2 ARAF ARAP3
ARCN1 ARF6 ARFGEF1 ARFGEF2 ARFRP1 ARHGAP1 ARHGAP17 ARHGAP18 ARHGAP33 ARHGAP8 ARHGEF1 ARHGEF10L ARHGEF2 ARHGEF26 ARL15 ARL2 ARL5A ARL6IP1 ARL8B ARRB1 ATF4 ATG3 ATP6V0C ATP6V1A ATP6V1B2
ATP6V1C2 ATP6V1D ATP6V1E1 ATP6V1H ATR BAIAP2 BCAP31 BIN1 BLOC1S1 BLOC1S2 BLOC1S4 BNIP1 CAB39 CALM1 CALR CASK CCDC85B CDC23 CDC37 CDC42 CDC42BPB CDC42BPG CDC42SE2 CDIPT CDK1
CDK11A CDK5 CDK7 CHEK1 CHMP6 CHP1 CIB1 CIRSR CISD2 CKAP5 CLASP2 CLCN7 CLN5 CLPB CLTA COG3 COG4 COG5 COPB1 COPB2 COPE COPG2 COPZ1 CPLX1 CSNK1D
CSNK2A2 CTSA CUX1 DCTN2 DDR1 DERA DGKQ DIAPH1 DNAAF5 DNM1L DOCK1 DOCK5 DOP1B DTNBP1 DUSP3 DYNC1I2 DYNC1LI1 DYNC1LI2 DYNLL1 DYNLRB1 ECSIT EGFR EHD1 EHD4 ELMO3
EML2 EML3 EML4 EPB41L2 EPB41L5 EPHB2 ERBB3 ERBIN ERCC6L2 ERGIC1 ERGIC2 ERLIN2 EXOC1 EXOC2 EXOC3 EXOC4 EXOC5 EXOC6 EXOC7 EXOC8 EXPH5 FANCI FERMT1 FGD3 FGD4
FIG4 FLII FNBP1L GADD45GIP1 GALC GAPVD1 GBA1 GBF1 GCN1 GDI2 GM2A GNA11 GNAQ GOLGA7 GOLIM4 GOLPH3 GOLPH3L GOLT1B GOPC GOSR1 GOSR2 GPRC5A GRIN1 GRTP1 GSK3B
GTPBP1 HACD3 HAUS1 HAUS3 HAX1 HGS HIP1 HIP1R HLA-B HOOK1 HOOK2 HTT ILK IPO4 IRF9 IST1 ITPK1 JAK1 KCTD5 KDELR1 KHDRBS1 KIF11 KIF5B KLC1 KLC2
KLC4 KNTC1 LAMP1 LAMP2 LAMTOR3 LANCL1 LEMD3 LIN7C LRBA LRPPRC LSG1 LYN MAD2L1 MAP1S MAP2K2 MAP2K3 MAP2K4 MAPK1 MAPK13 MAPK14 MAPK3 MAPK8 MAPKAPK2 MCM2 MCM7
MOB1B MON2 MOSPD2 MTHFD1L MTOR MVB12A MVP MYO1A MYO1C MYO6 MYOF NAAA NAGLU NAPA NAPG NCAPD2 NCAPG NCAPG2 NCSTN NECAB2 NEDD1 NEK7 NEK9 NEU1 NF1
NF2 NIBAN2 NKIRAS2 NRAS NSF NUDC NUP107 NUP133 NUP153 NUP155 NUP160 NUP188 NUP205 NUP210 NUP214 NUP35 NUP37 NUP42 NUP43 NUP50 NUP54 NUP58 NUP62 NUP85 NUP88
NUP93 NUP98 ONECUT1 OSBP OSBPL11 OSBPL3 OSBPL8 OXSR1 PACSIN2 PAK6 PCID2 PCTP PCYOX1 PDCD4 PDS5A PDS5B PDZD8 PGAM5 PHF1 PHLDA2 PHLDA3 PICK1 PIK3R1 PIK3R4 PIN1
PITPNA PITPNM1 PKM PLA2G4A PLEK2 PLEKHA1 PLEKHF2 PLIN3 PMF1 POM121 PPM1B PPP1CA PPP2R1B PPP2R2A PPT1 PRAM1 PRDX3 PRKAA1 PRKAB1 PRKAG1 PRKAR2A PRKDC PSAP PSEN1 PSMD2
PTK2 PTK2B PTN PTP4A1 PTPN1 PTPN6 PTPN9 RAB13 RAB18 RAB1A RAB1B RAB20 RAB21 RAB25 RAB2A RAB35 RAB3GAP2 RAB43 RAB5A RAB5B RAB7A RAB8A RAB9A RABL2A RAC1
RAE1 RALA RALB RANBP1 RANBP2 RANGAP1 RAP1A RAP1GDS1 RAP2B RB1 RBBP6 RBL1 RBL2 RBX1 RELB REPS1 RHEB RHOA RHOF RHOG RHOT1 RHOT2 RIC8A RIN1 RINT1
RMND1 ROCK1 RPS6KA1 RPS6KA3 RPS6KA4 RPS6KA5 RPS6KB1 RPS7 RRAS RRAS2 RSU1 RUFY1 RUVBL2 SACM1L SCAMP1 SCAMP2 SCAMP3 SCAMP4 SCARB2 SCFD2 SCYL1 SDF4 SEC22B SEC31A SEC61A1
SEC61B SEC61G SEH1L SEL1L SELENBP1 SEPTIN10 SEPTIN11 SEPTIN2 SEPTIN7 SEPTIN8 SEPTIN9 SFT2D2 SGK1 SGK3 SH2D3A SH3BP1 SH3GL2 SH3GLB1 SH3GLB2 SHD SIGMAR1 SKP1 SLC1A5 SLC30A9 SLC3A2
SMAD2 SMAD4 SMC1A SMC2 SMC3 SMC4 SMURF2 SNAP23 SNAP29 SNAPIN SNF8 SNTB2 SNX1 SNX12 SNX13 SNX14 SNX15 SNX17 SNX2 SNX27 SNX3 SNX4 SNX5 SNX6 SNX7
SNX8 SNX9 SPC25 STAM STARD7 STAT1 STAT3 STAT5A STAT5B STAT6 STEAP3 STK38 STK39 STOML2 STX12 STX17 STX18 STX3 STX4 STX5 STX7 STXBP2 STXBP3 SURF4 SYK
SYNJ2BP TAGLN2 TAOK1 TAOK3 TAP1 TAP2 TBC1D1 TBC1D10B TBC1D15 TBC1D17 TBC1D4 TBC1D9B TELO2 TGFBR1 TGFBRAP1 TJP2 TLN1 TM9SF1 TMED1 TNFAIP8 TNK1 TNPO3 TPR TRAPPC3 TRAPPC4
TRAPPC5 TRIM28 TRIP4 TSC1 TSG101 TTC19 TTI1 TUBGCP2 TXLNA UBC UCK2 UNC93B1 URGCP USE1 USO1 USP9X VAC14 VAMP3 VAPA VAPB VASP VPS11 VPS16 VPS18 VPS25
VPS26A VPS28 VPS29 VPS33A VPS33B VPS35 VPS36 VPS37B VPS39 VPS45 VPS51 VPS52 VRK1 VTA1 WASH2P WASHC4 WASHC5 WDFY1 WDFY3 WEE1 WLS XPO4 XPO5 XPO7 XPOT
YIF1A YKT6 ZFPL1 ZW10 ZWILCH
